# positive regulation of centriole elongation

Organism: Macaca mulatta
Source: Gene Ontology annotations
Aspect: biological process
Evidence codes: IBA biological aspect of ancestor; IEA electronic annotation

Any process that activates or increases the frequency, rate or extent of centriole elongation.

Genes annotated directly (1):
- PPP1R35 (protein phosphatase 1 regulatory subunit 35): involved in, IBA; IEA

Genes annotated directly: involved in, IEA (6):
- CCDC15 (coiled-coil domain containing 15)
- CEP120 (centrosomal protein 120)
- CEP295 (centrosomal protein 295)
- CPAP (centrosome assembly and centriole elongation protein)
- POC1B (POC1 centriolar protein B)
- VPS4B (vacuolar protein sorting 4 homolog B)

Identifier: GO:1903724
Synonyms: up regulation of centriole elongation; up-regulation of centriole elongation; upregulation of centriole elongation
Parent terms: is a positive regulation of centriole replication; is a regulation of centriole elongation
Regulates: positively regulates centriole elongation
